# EEA1 (early endosome antigen 1)

Organism: Homo sapiens
Source: ChEA3 tissue library, cervix
Content: genes co-expressed with the factor in samples of this tissue

Co-expressed genes (300):
OSBPL8, LPAR1, PDPN, ANTXR2, PDGFC, CLDN11, SRPX2, RND3, RIN2, CORO2B, CDH13, PKIA, MAP4K5, SFRP1, MIMS2, DKK3, NR0B1, PCDHGA11, BMPR2, SPATA18, H2BW2, PRKG2, TSPYL5, HS3ST3A1, TMEM200A,
RAB9B, DNAI3, SRPX, PCDHGB5, MSANTD3-TMEFF1, TMSB15A, C14orf132, LL0XNC01-240C2.1, PCDHGA9, PKD2, F2R, EVC2, KLHL7, TENM4, FNDC4, MAGEH1, PCDHGB4, RNF11, PCDHGB7, ZSCAN23, ZNF214, CDH20, ZNF491, DYNC1I2, TCAF1,
MYO1D, TMEM35A, SERINC1, MYO5A, BEX4, CDO1, TCEAL7, CTSK, FAP, KLHL4, PCDHGA12, CTHRC1, STON1, PRDM8, ARMCX1, KCND2, DOK5, UBL3, PAMR1, AKAP19, PTN, GPNMB, CCDC178, KCNK2, LUM,
RBP1, CTSO, PTGER2, BRINP1, CSRNP3, LRRC17, STMN2, DPP4, EDA2R, ARHGAP24, GAS2, ATP5PBP5, RXFP1, KRTAP1-5, LRCH2, MMP2, PKIG, LCA5, MOB1B, MTCL3, TCEAL2, NEFM, GNA14, TCF4, HEPH,
TWSG1, PCDHGB3, MMP3, OLFML3, CATSPERT, CERT1, TMEM252, HOXD12, RP11-798K23.5, AC009237.11, PDGFD, PRSS35, PCDHA2, TCEAL5, SGIP1, CCSER2, CCL11, ABCA6, ZC2HC1A, MFAP4, PTGDR, MOXD1, NAP1L3, NLGN1, KIF3C,
SPHKAP, VAT1L, MGP, TMEM132D, KIDINS220, SYT1, TMEM87B, RAB23, ALDH1A2, FAM162B, CCDC8, CASP12, GTF2IP4, DCN, RNF146, RP11-703I16.3, PCDHGA3, SELENOP, EPS8, ADCY8, CALD1, RSPO1, RSPO2, PLXDC2, SPON2,
MICU3, TPST1, TMEM215, MAGED4, IL33, NIPAL2, COL14A1, KIAA1755, SGCB, SNX30, ZNF606, RP13-565O16.2, TMEFF1, CEP170, CCNG2, GTF2A1L, CNTNAP3P1, MAP10, PIK3CA, PCDHA3, SNX9, SP3, HOXD13, LRRN4CL, XG,
MDK, COL21A1, CHRM2, ASTN1, GNG8, PCDHA6, CNRIP1, LOC100421166, RNF144A, PDE5A, SEMA3C, PLPP4, LRRN1, PCDH18, GREM1, COL24A1, AK3, MITF, EMILIN1, PCDHGA7, CYBRD1, FIBIN, TSHZ3, MLPH, PPP3CB,
GPR161, HSPB2-C11orf52, WNT2, EIF4A2P1, SCARB2, PRR16, SPOCK1, MARCKS, C8orf48, MAGED4B, PCDHB3, COL6A3, RET, ITM2B, PTGFR, TBC1D3E, MAN1A1, LRRC66, MMP16, SLC2A12, CEMIP, TMX4, C1S, CMTM3, ACSS3,
NDN, GNAQ, RBMXP4, HFM1, TCF7L1, SEPTIN11, GPRASP2, F2RL1, PRRX1, PCDH10, ALDH1A1, PRXL2A, FEZ1, PCDHGA4, TP53INP1, MMP14, TRIM5, TMX3, UBXN4, IL17RD, PTGES3P1, HYDIN2, CROT, ZNF502, ZNF25,
APPL2, METTL24, ZNF454, USP9YP21, ARL1, AP1S2, SOS2, MYZAP, PURG, CYYR1, DKK1, POMC, FAM114A1, PLEKHA4, MDFIC, RP11-137N23.1, SNAP91, OXR1, MAP1A, RFX8, LAYN, ANGPTL2, CDH11, RCAN2, COL1A2,
AMOT, WDR47, SCPEP1, TMEM204, ABCA9, LRFN5, HSPB2, MAPK10, PCDHA7, RCBTB1, WBP1L, CPXM1, PDZRN3, PRKAR1A, TSPAN5, LIMS4, LPCAT2, DIXDC1, ADAMTS7, THBS2, OR7E102P, B3GALNT2P1, PCDHGB2, GRIA3, PNMA8B
